Gene list: phosphorylation
Species: Homo sapiens
Database: Harmonizome dataset GO Biological Process Annotations 2025
Description: The process of introducing a phosphate group into a molecule, usually with the formation of a phosphoric ester, a phosphoric anhydride or a phosphoric amide. (Gene Ontology, GO_0016310)
Link: http://amigo.geneontology.org/amigo/term/GO:0016310
Set type: biological process
Association: gene-biological process associations from curated gene annotations
Measurement: association by literature curation

Genes (299):
MAPK1 PPP4R1 TKFC CDKL1 DGKD LIMK2 CLASP1 ATM TBK1 MERTK RPS6KA4 DAPK2 CAMK2A PLK1 EIF2AK4 JAK1 DGKH COQ8A DGKI NEK11 INSR SYK DCLK1 HIPK2 PHKG2
PKN2 LCK CDC42BPG SNRK EPHA7 ADAM10 ADM2 DMPK CSNK1D TELO2 CDC25B TAF1 MORC3 MAML1 TP53RK MAP3K20 COQ8B IKBKB NIM1K CAMKK2 KALRN MKNK2 NEK7 PDPK1 BIRC6
MAP3K13 STAT3 LATS2 AURKA CSNK1G2 CSNK2A2 GNPTAB MAPK6 DGKQ NUAK2 MAPKAPK2 TAOK1 PKN3 ACVR1C HCST ULK1 CAMK2D PRKCD LMTK2 DYRK3 PRKCG MAP3K6 CDK2 CILK1 MAP4K3
LOC102724428 TSSK3 BRSK1 PRKD3 SRPK1 EIF2AK3 SRPK2 CLK3 CDC42BPA PTK2B TOLLIP TSSK2 STK4 AAK1 MAP4K1 TRIB2 TLK1 STRADA NADK FYN AKT3 NEK6 STK24 LIMD1 PRKAA2
RUNX3 CCL11 PRRT1 PRKDC CSNK2A3 BTK GLYCTK CCNE1 RARA IP6K3 MAPK8 PRKCQ LYN PLK4 TSSK4 TNIK TRIB1 DGKA BCR PRKG1 LIMK1 MATK RNASEL ROCK2 AKT1
MOK HIPK1 MAPK4 MARK4 DYRK2 MAP4K4 HASPIN DGKG VRK1 HCK LRRK2 GAS6 PRKACB TBCK CSK COPS2 BRAF LONP1 TEC RPS6KA5 MAP3K1 MAPK9 FNIP2 CALCA STK26
PGK2 CDK5 CDK9 TYK2 PINK1 CSNK1A1 LIPE IRAK3 ALPK3 PANK2 EIF2AK2 SIK3 STRADB YWHAZ CDC42BPB PRKAG1 RYK PRKCB TXK IRAK2 CHEK2 MARK2 PRKCI DGKE TAOK3
LTK CHEK1 COPS8 CDK11A CDK11B SHPK TRPM7 GSK3B STK39 MAP3K11 PLK3 STK38L PLK2 PIM3 SGK3 CSNK1E SIK2 PKN1 ERN2 PRKG2 MAPK10 PRKCZ ZAP70 TAC4 BMX
NEK4 HIPK3 PRKAA1 ALK AURKC RNASE3 DGKB NTRK1 MAP3K21 WNK1 TLK2 MINK1 CAMK4 MAP3K9 SGK1 ERG VRK2 NUAK1 PRKD2 TSSK6 PICK1 FER CLSTN1 PANK3 NEK3
RPS6KA1 PXK WNK2 PRKCE LATS1 DAPK3 STK25 WNK3 FGR GNPTG MYOD1 FGGY PIK3R4 MYLK3 MAPK3 ILF3 STK38 STK11 MARK1 CTSG PTK6 DAPK1 OXSR1 DYRK1B TNK1
MEX3B CDK16 PPP3CB MAP4K2 MKNK1 MARK3 ROS1 CDK17 STK36 WHR1 GMFB TESK2 NEK1 STK17A WNK4 DGKZ STK17B TNK2 FPGT-TNNI3K MYLK FGFR1 POMK MAP3K8 TSSK1B DYRK1A
MAST2 STK10 BRSK2 CTBP1 RET FASTK NEK2 PDGFB PRKCA NLK EPHB2 FAM20C CREB1 PRKCH GMFG NEK10 CCL2 IGFBP3 ERN1 MAP3K12 CAMK2B PIM2 ERBB2 CAMK1
